# beta-galactoside (CMP) alpha-2,3-sialyltransferase activity (GO:0003836)

Organism: Danio rerio
Source: FishEnrichr library GO Molecular Function 2018
Set type: genes annotated to a Gene Ontology molecular function

Genes (11):
st3gal1, st3gal1l2, st3gal7, st3gal2, st3gal8, st3gal1l3, st3gal4, st3gal3a, st3gal5, st3gal3b, st3gal1l
